Relations of Homo sapiens PRKCB in MSigDB transcription factor motif sets, through Pathway Commons

PRKCB has its expression controlled by IRF1; LEF1; MYOD1; POU2F1; REPIN1; SP1; STAT4; STAT6; TCF12; TCF4; TFAP4.